Relations of Homo sapiens SERHL in curated interaction databases, through Pathway Commons

SERHL interacts with HNRNPH1 (BioGRID) [PMID 26760575]; TFAP2A (IntAct) [PMID 24835590].